Set: KPNA5
Species: Homo sapiens
Database: Harmonizome dataset Pathway Commons Protein-Protein Interactions
Description: karyopherin alpha 5 (importin alpha 6). The transport of molecules between the nucleus and the cytoplasm in eukaryotic cells is mediated by the nuclear pore complex (NPC) which consists of 60-100 proteins and is probably 120 million daltons in molecular size. Small molecules (up to 70 kD) can pass through the nuclear pore by nonselective diffusion; larger molecules are transported by an active process. Most nuclear proteins contain short basic amino acid sequences known as nuclear localization signals (NLSs). KPNA5 protein belongs to the importin alpha protein family and is thought to be involved in NLS-dependent protein import into the nucleus. [provided by RefSeq, Jul 2008] (NCBI Entrez Gene Database, 3841)
Link: http://www.ncbi.nlm.nih.gov/gene/3841
Set type: interacting protein
Association: protein-protein associations from low-throughput or high-throughput protein-protein interaction data
Measurement: association by data aggregation

Genes (70):
- AAAS (aladin WD repeat nucleoporin)
- AICDA (activation induced cytidine deaminase)
- ANP32A (acidic nuclear phosphoprotein 32 family member A)
- ANP32B (acidic nuclear phosphoprotein 32 family member B)
- BRMS1 (BRMS1 transcriptional repressor and anoikis regulator)
- CDKN1B (cyclin dependent kinase inhibitor 1B)
- CGGBP1 (CGG triplet repeat binding protein 1)
- CUL3 (cullin 3)
- EEF1A1 (eukaryotic translation elongation factor 1 alpha 1)
- EEF1A1P5 (eukaryotic translation elongation factor 1 alpha 1 pseudogene 5)
- EEF1A2 (eukaryotic translation elongation factor 1 alpha 2)
- H3-3A (H3.3 histone A)
- H3-4 (H3.4 histone, cluster member)
- H3-5 (H3.5 histone)
- H3C15 (H3 clustered histone 15)
- H3C2 (H3 clustered histone 2)
- H4C6 (H4 clustered histone 6)
- HNRNPL (heterogeneous nuclear ribonucleoprotein L)
- HNRNPU (heterogeneous nuclear ribonucleoprotein U)
- ISG15 (ISG15 ubiquitin like modifier)
- KLHL7 (kelch like family member 7)
- KPNA1 (karyopherin subunit alpha 1)
- KPNA3 (karyopherin subunit alpha 3)
- KPNA6 (karyopherin subunit alpha 6)
- KPNB1 (karyopherin subunit beta 1)
- MAX (MYC associated transcriptional regulator X)
- MEPCE (methylphosphate capping enzyme)
- MYO5A (myosin VA)
- MYO5C (myosin VC)
- NUP107 (nucleoporin 107)
- NUP133 (nucleoporin 133)
- NUP153 (nucleoporin 153)
- NUP155 (nucleoporin 155)
- NUP160 (nucleoporin 160)
- NUP188 (nucleoporin 188)
- NUP205 (nucleoporin 205)
- NUP210 (nucleoporin 210)
- NUP214 (nucleoporin 214)
- NUP35 (nucleoporin 35)
- NUP37 (nucleoporin 37)
- NUP42 (nucleoporin 42)
- NUP43 (nucleoporin 43)
- NUP50 (nucleoporin 50)
- NUP54 (nucleoporin 54)
- NUP58 (nucleoporin 58)
- NUP62 (nucleoporin 62)
- NUP85 (nucleoporin 85)
- NUP88 (nucleoporin 88)
- NUP93 (nucleoporin 93)
- NUP98 (nucleoporin 98 and 96 precursor)
- NUTF2 (nuclear transport factor 2)
- POM121 (POM121 transmembrane nucleoporin)
- PPAN (peter pan homolog)
- RAE1 (ribonucleic acid export 1)
- RAN (RAN, member RAS oncogene family)
- RANBP2 (RAN binding protein 2)
- RPS27 (ribosomal protein S27)
- RPS27L (ribosomal protein S27 like)
- SEH1L (SEH1 like nucleoporin)
- SKP2 (S-phase kinase associated protein 2)
- SLC25A3 (solute carrier family 25 member 3)
- SMARCA4 (SWI/SNF related BAF chromatin remodeling complex subunit ATPase 4)
- SMARCC2 (SWI/SNF related BAF chromatin remodeling complex subunit C2)
- SMARCE1 (SWI/SNF related BAF chromatin remodeling complex subunit E1)
- SPOP (speckle type BTB/POZ protein)
- TPR (translocated promoter region, nuclear basket protein)
- TUBA1C (tubulin alpha 1c)
- TUBB (tubulin beta class I)
- UBC (ubiquitin C)
- USP9X (ubiquitin specific peptidase 9 X-linked)
